GO term: cellular hyperosmotic salinity response
Species: Rattus norvegicus
Database: Gene Ontology annotations
Description: Any process that results in a change in state or activity of a cell (in terms of movement, secretion, enzyme production, gene expression, etc.) as a result of detection of, or exposure to, an increase in the concentration of salt (particularly but not exclusively sodium and chloride ions) in the environment.
Identifier: GO:0071475
Synonyms: cellular response to hyperosmotic salt stress
Parent terms: is a hyperosmotic salinity response; is a cellular response to salt stress; is a cellular hyperosmotic response
Aspect: biological process
Evidence codes: IDA direct assay; IEP expression pattern; ISO sequence orthology

Genes annotated directly (8):
- Akr1b1 (aldo-keto reductase family 1 member B1): involved in, ISO
- Akt1 (AKT serine/threonine kinase 1): involved in, IDA PMID:8755528
- Xrcc5 (X-ray repair cross complementing 5): involved in, IDA PMID:11175667
- Fxyd2 (FXYD domain-containing ion transport regulator 2): involved in, IEP PMID:15280368
- Xrcc6 (X-ray repair cross complementing 6): involved in, IDA PMID:11175667
- Pck1 (phosphoenolpyruvate carboxykinase 1): involved in, IEP PMID:9530152
- Abcb1a (ATP binding cassette subfamily B member 1A): involved in, IEP PMID:17762165
- Fbp1 (fructose-bisphosphatase 1): involved in, IEP PMID:9530152

Genes annotated directly: acts upstream of or within, ISO (14):
Mir451a, Mir29b2, Mir100, Slc12a1, Mir9-2, Mir137, Mir99a, Mir9-3, Mir29b1, Mir30b, Mir9-1, Mir29b-3, Mir204, Mir7b
